Transcription factor: ZBTB12 (zinc finger and BTB domain containing 12)
Species: Homo sapiens
Database: ChEA3, GTEx co-expression library
Content: the 300 genes whose expression follows the factor's most closely across GTEx samples

Co-expressed genes (300):
PHAX, BAZ1B, DFFA, TMCC1-DT, PUS7L, PCDHGA11, CFL1P1, PSPH, ZFP82, ZNF286A, POMK, ZSCAN23, ZNF501, UBE3D, MEX3A, ZNF696, KNOP1, EMC1, TRIM44, INSYN2B, KLHL9, EDA2R, EIF2AK4, PCDHGB4, ZNF221,
UGDH-AS1, ZFP69B, FIGNL1, TAF1A, MED1, PHF6, ZNF623, ZNF260, LNCTAM34A, FBXL19-AS1, GTF2H3, EPRS1, ZFP37, ZSCAN20, ZNF785, ULBP1, HEATR6, YY2, CHAMP1, PEX12, LINC01204, PCDHGA7, JRK, ZNF283, LINC00519,
NAV3, LINC00449, YAE1, SP2-AS1, SMG8, ZNHIT6, ZNF225, ZNF285, POLR1G, PRMT6, ZNF146, TFCP2, CCBE1, RIMOC1, STAM-DT, ZNF469, ZNF74, LINC00595, ZNF425, LINC00471, TSLIG3B, DROSHA, EEF1AKMT1, GEMIN6, VESTAR,
CENPBD2P, PPP1R8, FRMD6, NKAPD1, BRIX1, FANCB, XPOT, ZNF84, RPL7L1, WNT5A, HCG11, IGF2BP3, GNPDA1, ZNF626, SLC35B2, UTP25, GPX8, IFNE, PCNX4, DSEL, LINC02310, GAS6-DT, HS3ST3A1, LINC00941, ZNF843,
ZNF132, GPR176, PTCD2, DPH5, SLC35B4, POP1, PCDHGA12, REXO4, MAP2K4P1, OSGEPL1, ZZZ3, LINC01117, POGLUT2, DIRC1, PPAT, CENPBD1P, ZNF286B, KCNK2, HOXC8, GCC2-AS1, HSD17B1, ZMAT3, OGG1, SLC9A7, FBXO22,
LRP12, ZNF674, ZNF485, PAXIP1-AS2, LINC03124, TRAM2, PGBD4, PCDH18, ZNF32-AS2, ATPSCKMT, MME, PCDHGA10, ULBP3, RNF20, CLEC11A, TAF1A-AS1, DNAJC9, IRS1, THAP1, LINC01111, ZBTB38, SMARCAL1, RNASEH1-DT, HTR7P1, ARL10,
MIR199A2, LARS1, PLRG1, ZSWIM9, SRR, SLC7A6OS, LINC00601, CWC27, LINC00619, MTERF1, TSLIG2, METTL18, LINC01787, TARS1, NCBP2, SOX12, SET, NT5E, TMEM184C, SUCLG2-DT, SKP2, TUBB, ATE1OSP, FAM66B, WDR89,
TNPO1, ZNF214, TMEM9B-AS1, RPP40, PRKDC, STEAP1B, C9orf85, C11orf68, ZNF470, COA7, PIGU, OR1Q1, TAS2R19, ERCC2, ZFP69, TIGD5, METTL15, FAM218A, METTL13, LMNB2, ZNF518B, GOPC, DCLRE1A, AARS2, ZNF70,
GNAS-AS1, MIR4527HG, IL1RAPL2, COL6A3, TRIM32, PAPPA, WDR12, MSANTD4, RHBDD1, ZNF576, ASCC3, TAF1B, UBE2L3, CFAP418, CA5BP1, ATG4C, PHF14, OR7E12P, RCN1, MBLAC2, PCDHGB2, PRIM2, TSEN15, FAP, WDCP,
ZNF322, CDK4, RBM4B, DSCC1, MFAP1, KIRREL1, MGAT2, KIAA1586, YEATS2, LUADT1, FAM133B, MPP4, POLR3G, DET1, ZNF112, DNAAF10, ESF1, STX18-AS1, FERRY3, SPIN2B, SWINGN, SPIN2A, ZNF227, WDR4, CYB5R5,
LARS2, METTL2B, BOLA2, C6orf120, ZKSCAN5, DCAF17, YARS2, CNPY4, ZNF879, DNAJC8, MARCHF4, PRIMPOL, ZSCAN21, UXT-AS1, LINC02454, SNAI2, CITED2, DENR, ATIC, LINC02915, MPV17, INIP, IGF2BP2, UFSP1, OLFML3,
SNRPE, TSPAN10, METTL6, NUCKS1, PCDHGA6, CBX1, ZMYM4, IARS1, MBTPS2, H3-7, MDM2, INTS13, CEP89, LINC02015, CDK15, DHX33, SMG1P6, PLAC1, ZNF583, ZNF45, MTX3, TNFSF4, HIF1A-AS1, P3H4, ARL14EP
